TSSK3 (testis specific serine kinase 3)
Homo sapiens, KEA3, Cheng.PPI library

Content: binding partners compiled by Cheng and colleagues

Interacting proteins (5):
FUT9, RBBP4, GP2, SMAD4, OIP5
